Organism: Mus musculus
Source: MSigDB 2026.2.Mm, Mammalian Phenotype Ontology

Members (15):
Bmper, Rxra, Rara, Rarg, Chrd, Bmp7, Tbx1, Zic3, Rspo2, Hoxa5, Bmp5, Fgfrl1, Foxc1, Hoxa3, Aldh1a2

Set: MP_ABNORMAL_CRICOID_CARTILAGE_MORPHOLOGY
any structural anomaly of the most inferior of the laryngeal cartilages
Exact source: MP:0002258
